Organism: Homo sapiens
Source: Harmonizome dataset GWASdb SNP-Disease Associations
Set type: disease
Association: gene-disease associations by manual GWAS curation
Measurement: genetic association by data aggregation from genome-wide association and other genetic association studies

Genes (111):
- HNF1B (HNF1 homeobox B)
- LOC643623
- USP10 (ubiquitin specific peptidase 10)
- APBA2 (amyloid beta precursor protein binding family A member 2)
- KAT2B (lysine acetyltransferase 2B)
- LINC00189 (long independently transcribed non-coding RNA 189)
- CACNA2D3 (calcium voltage-gated channel auxiliary subunit alpha2delta 3)
- ADAM12 (ADAM metallopeptidase domain 12)
- LINGO2 (leucine rich repeat and Ig domain containing 2)
- DCC (DCC netrin 1 receptor)
- ABCC1 (ATP binding cassette subfamily C member 1 (ABCC1 blood group))
- FARP1 (FERM, ARH/RhoGEF and pleckstrin domain protein 1)
- CACNA1C (calcium voltage-gated channel subunit alpha1 C)
- OGFRL1 (opioid growth factor receptor like 1)
- FRMD8 (FERM domain containing 8)
- CPED1 (cadherin like and PC-esterase domain containing 1)
- TTC23 (tetratricopeptide repeat domain 23)
- PCSK6 (proprotein convertase subtilisin/kexin type 6)
- IQSEC3 (IQ motif and Sec7 domain ArfGEF 3)
- ITPR2 (inositol 1,4,5-trisphosphate receptor type 2)
- MAN1B1 (mannosidase alpha class 1B member 1)
- NEDD4L (NEDD4 like E3 ubiquitin protein ligase)
- SHROOM3 (shroom family member 3)
- LOC146513
- ZMYND15 (zinc finger MYND-type containing 15)
- TTYH1 (tweety family member 1)
- LOC100507195
- BTNL2 (butyrophilin like 2)
- ALKBH6 (alkB homolog 6, nucleotide demethylase)
- DOCK1 (dedicator of cytokinesis 1)
- CLIP3 (CAP-Gly domain containing linker protein 3)
- SRGAP1 (SLIT-ROBO Rho GTPase activating protein 1)
- SCARB1 (scavenger receptor class B member 1)
- PTPRO (protein tyrosine phosphatase receptor type O)
- PAQR5 (progestin and adipoQ receptor family member 5)
- GPA33 (glycoprotein A33)
- ADARB2 (adenosine deaminase RNA specific B2 (inactive))
- AIFM2 (AIF family member 2, ferroptosis suppressor)
- SP100 (SP100 nuclear body protein)
- GTSF1 (gametocyte specific factor 1)
- RNF168 (ring finger protein 168)
- RNLS (renalase, FAD dependent amine oxidase)
- CNBD1 (cyclic nucleotide binding domain containing 1)
- FAM13A (family with sequence similarity 13 member A)
- DPH6 (diphthamine biosynthesis 6)
- MRPL23 (mitochondrial ribosomal protein L23)
- FOXP1 (forkhead box P1)
- PRLR (prolactin receptor)
- ARHGEF10 (Rho guanine nucleotide exchange factor 10)
- PPA2 (inorganic pyrophosphatase 2)
- DLG2 (discs large MAGUK scaffold protein 2)
- PRKN (parkin RBR E3 ubiquitin protein ligase)
- GNAI1 (G protein subunit alpha i1)
- NUDT3 (nudix hydrolase 3)
- PITPNM3 (PITPNM family member 3)
- FGFR2 (fibroblast growth factor receptor 2)
- DOCK5 (dedicator of cytokinesis 5)
- CDH23 (cadherin related 23)
- LRP1 (LDL receptor related protein 1)
- DGKI (diacylglycerol kinase iota)
- TMEM222 (transmembrane protein 222)
- NRG3 (neuregulin 3)
- CEP128 (centrosomal protein 128)
- DSCAML1 (DS cell adhesion molecule like 1)
- DAB1 (DAB adaptor protein 1)
- PKHD1 (PKHD1 ciliary IPT domain containing fibrocystin/polyductin)
- GABRB1 (gamma-aminobutyric acid type A receptor subunit beta1)
- AADACL3 (arylacetamide deacetylase like 3)
- ARID1A (AT-rich interaction domain 1A)
- INSC (INSC spindle orientation adaptor protein)
- LOXHD1 (lipoxygenase homology PLAT domains 1)
- MARCHF1 (membrane associated ring-CH-type finger 1)
- MTHFR (methylenetetrahydrofolate reductase)
- SLIT3 (slit guidance ligand 3)
- MROH2A (maestro heat like repeat family member 2A)
- RAI1 (retinoic acid induced 1)
- LOC100287010 (uncharacterized LOC100287010)
- MTUS1 (microtubule associated scaffold protein 1)
- ADGRB3 (adhesion G protein-coupled receptor B3)
- SASH1 (SAM and SH3 domain containing 1)
- ONECUT2 (one cut homeobox 2)
- MAGI1 (membrane associated guanylate kinase, WW and PDZ domain containing 1)
- NDFIP1 (Nedd4 family interacting protein 1)
- XRN1 (5'-3' exoribonuclease 1)
- BBS12 (Bardet-Biedl syndrome 12)
- GSTO1 (glutathione S-transferase omega 1)
- ROBO2 (roundabout guidance receptor 2)
- TMPRSS4 (transmembrane serine protease 4)
- SH2D7 (SH2 domain containing 7)
- CETN4P (centrin 4, pseudogene)
- PCSK2 (proprotein convertase subtilisin/kexin type 2)
- SPPL2A (signal peptide peptidase like 2A)
- VWDE (von Willebrand factor D and EGF domains)
- CDYL2 (chromodomain Y like 2)
- PALLD (palladin, cytoskeletal associated protein)
- CTIF (cap binding complex dependent translation initiation factor)
- KCTD16 (potassium channel tetramerization domain containing 16)
- FOXN3 (forkhead box N3)
- CDHR3 (cadherin related family member 3)
- IFNAR2 (interferon alpha and beta receptor subunit 2)
- FYN (FYN proto-oncogene, Src family tyrosine kinase)
- CTNND2 (catenin delta 2)
- TTC12 (tetratricopeptide repeat domain 12)
- HEATR1 (HEAT repeat containing 1)
- RIC1 (RIC1 partner of RAB6A GEF complex)
- LINC01630 (long independently transcribed non-coding RNA 1630)
- GAS2 (growth arrest specific 2)
- CACNG2 (calcium voltage-gated channel auxiliary subunit gamma 2)
- PEX1 (peroxisomal biogenesis factor 1)
- GLRA3 (glycine receptor alpha 3)
- MAPK4 (mitogen-activated protein kinase 4)

Gene set: uterine cancer
A female reproductive organ cancer that is located_in the uterus. (Human Disease Ontology, DOID_363)
Link: http://jjwanglab.org/gwasdb/gwasdb2/gwasdb2/go_trait/DOID:363
